RP11-110I1.12
Homo sapiens, miEAA, NPInter mature

microRNAs (2):
hsa-miR-493-5p hsa-miR-382-5p
